# ETV7 (ETS variant transcription factor 7)

Organism: Homo sapiens
Source: ChEA3 tissue library, all tissues
Content: genes co-expressed with the factor in samples of this tissue

Co-expressed genes (300):
GSAP, RPL31P52, IL3RA, ISG20, IL27, SLAMF7, OASL, ACOD1, RNF19B, DHX58, IL1RN, GBP2, GBP1, SLAMF1, PTGIR, IFIT3, RSAD2, SLC46A3, CD274, IFI35, PLSCR1, USP18, FFAR3, IFIH1, CD40,
CASP5, BATF2, CMPK2, IL10, GBP5, RP11-1G11.2, ISG15, SOCS1, RP2, TRAF1, CXCL11, CRLF2, SOCS2, ANKRD22, SMAD1, NEURL3, ADORA2A, NIPAL4, TAP1, ICAM1, SIGLEC1, OAS2, MX2, IFIT2, TNFAIP2,
STIMATE-MUSTN1, EPSTI1, GBP4, LILRB2, IL15RA, BCL3, HELZ2, MX1, LILRB4, RNF103-CHMP3, STIMATE, TNIP1, SQOR, FCAMR, ENAM, SOD2, TRIM21, EHD1, OAS1, NINJ1, TRDV3, PRX, IDO1, UBE2L6, TNIP3,
LAP3, IRF7, WARS1, GPR132, CCL3L3, SOCS3, CCR5, TNF, P2RX7, CCRL2, IL10RA, DTX3L, MMP19, APOL6, TYMP, ZC3H12A, CCL5, IFITM4P, CXCL10, MSC, NFKB2, IFI44, APOL3, RIGI, ZFAND2B,
PML, APOL2, SECTM1, PARP14, IRF1, PARP12, IFI44L, TNFSF10, GCH1, TNFSF9, TNFRSF1B, LITAF, TRAV26-1, TNFAIP8, GPR84, DDX60L, PLAUR, FBXO3, SLC2A6, PILRA, AC093106.4, CD80, ZNFX1, IRGM, LACTB,
USB1, RP11-366M4.15, SAMD9L, RELB, DRAM1, OSCAR, VPS45, IFI6, GPR42, STAT4, STAT2, COXFA4L3, IL2RA, MSH5-SAPCD1, ABI1, TRIM22, TRBV7-8, CCL3, LILRB3, LILRA3, PFKFB3, DBNL, IFIT1, GRAMD1A, AMPD3,
ABTB2, GPR31, SP110, SPHK1, LST1, CLCF1, BATF, TRIM25, RP4-592A1.2, HAPLN3, TICAM1, SLC15A3, PDE6D, FRG1EP, TNRC18P2, NOD2, HCK, ADGRE2, LILRB1, STAT1, XXBAC-BPG116M5.17, APOBEC3A, TMEM150B, NFKBIE, DUSP5,
LILRB5, ACTR3P2, NFKB1, ITSN2, PTPN1, NACAP2, SBNO2, TRAV27, UNC93B1, HLA-DRB5, CD3G, OAS3, HERC6, CYRIA, CYP27B1, P2RX4, SUSD6, CDC42SE2, RTP4, LGALS9, PARP10, RAB7B, CXCL9, HLA-DRB1, STX11,
ARHGAP25, STAT5A, TRIP10, SAMSN1, RIPK1, RPL35P4, BCL2A1, N4BP1, KMO, AQP9, DDX60, CASP1, RASL11A, FAM32BP, ARID5A, RHBDF2, RSPH6A, GGNBP1, RP11-697E2.10, TMEM106A, TLR8, HCAR2, SLC25A28, LILRA6, NAMPT,
UBOX5, IFNB1, PTGS2, MEFV, LCP2, SPDYE5, ACSL1, SLC43A2, SPSB1, STX2, OGFR, IRF5, MRPL37P1, ADPRH, IL6, IFNGR2, PARP9, SAMD9, FOLR2, SLC31A2, PIM3, CLEC4E, TLR2, TSLP, XAF1,
PSMC1P2, PIK3R5, IRF9, LYN, RP11-12A2.1, LILRA5, RNF149, CD86, FLVCR2, NCF1C, NCF2, PLEKHO1, DUSP2, RHOG, SHFL, IRAK2, NUMB, PTX3, CCL19, NECAP2, ETV3L, PRORY, AIM2, DTX2, MOB3C,
TSPAN33, CTSZ, IER3, SAT1, LAMP3, SNX10, SRC, RPE, LIMK2, NCF1, MYD88, NUB1, PANX2, TNFRSF14, ARL5B, NBDY, PDCD1LG2, HLA-A, LY96, CGAS, AC083873.4, TRAJ47, RP3-391O22.3, PIK3AP1, PTPN7
